Organism: Homo sapiens
Source: CellMarker 2.0
Tissue: Artery
Condition: normal

Marker genes (1):
- tryptase: experiment (PMID 30506885)

Cell type: Mast cell, Artery
Cell Ontology: CL:0000097
Papers: Extracellular traps derived from macrophages, mast cells, eosinophils and neutrophils are generated in a time-dependent manner during atherothrombosis. The Journal of pathology 2019 (PMID 30506885)
